Organism: Homo sapiens
Source: miEAA, miRTarBase mature

microRNAs (178):
hsa-miR-4740-5p, hsa-miR-4300, hsa-miR-4439, hsa-miR-6760-5p, hsa-miR-4511, hsa-miR-6833-5p, hsa-miR-142-5p, hsa-miR-197-3p, hsa-miR-4668-3p, hsa-miR-331-3p, hsa-miR-4306, hsa-miR-211-3p, hsa-miR-3173-3p, hsa-miR-1288-3p, hsa-miR-5680, hsa-miR-873-5p, hsa-miR-7113-5p, hsa-miR-3661, hsa-miR-583, hsa-miR-4756-5p, hsa-miR-484, hsa-miR-1249-5p, hsa-miR-181c-5p, hsa-miR-6790-5p, hsa-let-7e-5p,
hsa-miR-20a-5p, hsa-miR-646, hsa-miR-4712-3p, hsa-miR-6785-5p, hsa-miR-625-3p, hsa-miR-95-5p, hsa-miR-8085, hsa-miR-493-5p, hsa-miR-93-5p, hsa-miR-143-5p, hsa-miR-130b-3p, hsa-miR-4638-3p, hsa-miR-6731-5p, hsa-miR-6758-5p, hsa-miR-6865-3p, hsa-miR-3148, hsa-miR-1269b, hsa-miR-215-5p, hsa-miR-548ah-5p, hsa-miR-3609, hsa-miR-3160-5p, hsa-miR-548c-3p, hsa-miR-6501-3p, hsa-miR-4722-5p, hsa-miR-4262,
hsa-miR-3188, hsa-miR-544a, hsa-miR-20b-5p, hsa-miR-2861, hsa-miR-3671, hsa-miR-4668-5p, hsa-miR-22-3p, hsa-miR-30a-5p, hsa-miR-6856-5p, hsa-miR-4699-5p, hsa-miR-455-3p, hsa-miR-526b-3p, hsa-miR-4739, hsa-miR-181d-5p, hsa-miR-6883-5p, hsa-let-7b-5p, hsa-miR-17-5p, hsa-miR-6740-5p, hsa-miR-6882-3p, hsa-miR-6505-3p, hsa-miR-192-5p, hsa-miR-149-5p, hsa-miR-4520-3p, hsa-miR-4280, hsa-miR-181b-5p,
hsa-miR-4513, hsa-miR-6857-3p, hsa-miR-5591-5p, hsa-miR-4685-5p, hsa-miR-4647, hsa-miR-1269a, hsa-miR-4728-5p, hsa-miR-105-5p, hsa-miR-4662b, hsa-miR-149-3p, hsa-miR-920, hsa-miR-3133, hsa-miR-6748-3p, hsa-miR-4709-5p, hsa-miR-6071, hsa-miR-3136-5p, hsa-miR-6828-3p, hsa-miR-607, hsa-miR-3690, hsa-miR-106a-5p, hsa-miR-6855-3p, hsa-miR-605-5p, hsa-miR-3692-3p, hsa-miR-214-5p, hsa-miR-499b-5p,
hsa-miR-548v, hsa-miR-6797-5p, hsa-miR-6837-5p, hsa-miR-494-5p, hsa-miR-3942-5p, hsa-miR-19a-3p, hsa-miR-3936, hsa-miR-155-5p, hsa-miR-551b-5p, hsa-miR-6730-5p, hsa-miR-3177-5p, hsa-miR-7154-3p, hsa-miR-323b-5p, hsa-miR-1286, hsa-miR-4502, hsa-miR-19b-3p, hsa-miR-203b-5p, hsa-miR-606, hsa-miR-4468, hsa-miR-3190-3p, hsa-miR-505-3p, hsa-miR-6811-3p, hsa-miR-7114-5p, hsa-miR-1260a, hsa-miR-3659,
hsa-miR-3908, hsa-miR-4433a-3p, hsa-miR-634, hsa-miR-6079, hsa-miR-574-5p, hsa-miR-424-3p, hsa-miR-3120-3p, hsa-miR-631, hsa-miR-4644, hsa-miR-328-3p, hsa-miR-8078, hsa-miR-4658, hsa-miR-185-5p, hsa-miR-10a-5p, hsa-miR-4660, hsa-miR-610, hsa-miR-106b-5p, hsa-miR-944, hsa-miR-4433b-3p, hsa-miR-6726-5p, hsa-miR-4426, hsa-miR-188-3p, hsa-miR-558, hsa-miR-4766-3p, hsa-miR-5590-3p,
hsa-miR-335-5p, hsa-miR-1251-3p, hsa-miR-4515, hsa-miR-4703-5p, hsa-miR-1321, hsa-miR-410-5p, hsa-miR-7853-5p, hsa-miR-5004-5p, hsa-miR-3140-5p, hsa-miR-421, hsa-miR-198, hsa-miR-6718-5p, hsa-miR-4796-3p, hsa-miR-1229-3p, hsa-miR-7845-5p, hsa-miR-5584-5p, hsa-miR-4733-5p, hsa-miR-181a-5p, hsa-miR-92a-3p, hsa-miR-6891-5p, hsa-miR-519d-3p, hsa-miR-6884-3p, hsa-miR-142-3p, hsa-miR-1260b, hsa-miR-3944-5p,
hsa-miR-645, hsa-miR-324-5p, hsa-miR-1224-3p

microRNA set: SCD
